tolerance induction to lipopolysaccharide
Bos taurus, Gene Ontology annotations

Tolerance induction directed at lipopolysaccharide antigens.

Identifier: GO:0072573
Synonyms: tolerance induction to LPS
Parent terms: is a tolerance induction; is a negative regulation of lipopolysaccharide-mediated signaling pathway; part of cellular response to lipopolysaccharide
Aspect: biological process
Evidence codes: IEA electronic annotation

Genes annotated directly (2):
- ACOD1 (aconitate decarboxylase 1): involved in, IEA
- TNFAIP3 (TNF alpha induced protein 3): involved in, IEA
